Organism: Homo sapiens
Source: Harmonizome dataset GeneSigDB Published Gene Signatures
Set type: PubMedID
Association: gene-PubMedID associations by PubMedID of publication reporting gene signature
Measurement: association by data aggregation

Genes (750):
AAK1, AASS, ABCA3, ABCB1, ABCB6, ABCC8, ABCC9, ABCD1, ABCD3, ACAT2, ACHE, ACO1, ACP1, ACP6, ACSL3, ACTR6, ADA2, ADAM10, ADAMTS9, ADCY8, ADGRL2, AGA, AGO1, AHI1, AIP,
AKAP4, ALPL, AMACR, AMBP, AMELY, AMPD1, ANAPC13, ANKMY1, ANTXR1, ANXA2P3, AP4S1, APBB2, APLP2, ARHGAP11A, ARHGDIG, ARHGEF2, ARHGEF4, ARHGEF7, ARHGEF9, ASAH1, ASCL1, ATF7IP, ATP10D, ATP12A, ATP1B2,
ATP5MC3, ATP5ME, ATP8A1, ATPAF2, ATRNL1, ATRX, AUTS2, BACE1, BCAS1, BCAS3, BCHE, BCKDK, BCR, BFAR, BFSP2, BICRAL, BMP2K, BMP6, BMP8B, BNIP1, BOK, BRAP, BRD2, BRINP1, BTG1,
C11orf24, C2, C6, C7orf25, C8G, CA4, CA7, CACFD1, CACNG2, CALD1, CAMSAP1, CARD10, CAT, CAV1, CBX6, CCK, CCL27, CCL5, CCND1, CCR3, CCR9, CCT8, CD163, CD1C, CD28,
CD37, CD7, CD86, CDC27, CDC42BPA, CDCA4, CDK2, CDK6, CDKN1C, CDX1, CDY1, CEACAM7, CEL, CELSR3, CENPF, CERK, CFAP410, CFLAR, CHAD, CHD3, CHRNA10, CIRBP, CIZ1, CLIC4, CNGB1,
CNKSR1, CNTN6, COL13A1, COL1A2, COL2A1, COL3A1, COL4A5, COL4A6, COLEC12, COMMD10, COPZ2, CORO1B, COX5B, CPA2, CPD, CPSF6, CREB3, CRISP1, CROCC, CRYAB, CSH1, CSRP1, CTBP2, CTDP1, CTH,
CTNND1, CTNS, CTSC, CTSK, CXCL11, CXCR3, CXCR4, CYBRD1, CYP1A1, CYP2A6, CYP2F1, CYP39A1, CYP3A7, CYP7A1, DACH1, DAPK2, DAPK3, DAZAP2, DBP, DCC, DCT, DDX28, DDX52, DEAF1, DECR2,
DEPDC1, DES, DHX9, DIAPH2, DISC1, DLAT, DMPK, DMWD, DNAJB12, DNAJC4, DNM1, DNMT3A, DOC2A, DOCK6, DUSP3, DVL1, DZIP1, DZIP3, ECE2, EDF1, EDIL3, EDN2, EDNRB, EGF, EGLN1,
EGR4, EIF4G2, ELF3, ELK3, ELL2, ELOVL6, ELP1, EPN1, EPOR, EPPIN, ERCC3, ERG, ESD, ETV2, EVI5, EXO1, EXTL3, FANCA, FASTK, FBN1, FBP2, FBXL2, FBXL4, FBXO31, FBXW2,
FCER2, FCHO1, FCN3, FER, FES, FEV, FGF12, FGF17, FGF20, FGFR2, FGL2, FLT3, FN3K, FNBP1, FOXP3, FRAS1, FRZB, FTL, FUBP1, FXYD5, FXYD7, FZD7, FZR1, GABRA4, GABRB2,
GAL3ST4, GALNT14, GAP43, GART, GAS2, GDAP2, GFI1, GGA2, GJB3, GLCE, GLG1, GLO1, GLUD1, GNB5, GNG7, GPR107, GPR21, GPRC5B, GREB1, GRIA2, GRK2, GRK6, GRM1, GRM4, GRM5,
GRN, GRP, GSTM5, GTPBP4, GULP1, GYPE, H2BC11, H6PD, HAAO, HAL, HBP1, HCFC1R1, HDAC4, HEMK1, HFE, HGF, HHEX, HLA-A, HLA-C, HLA-DQA1, HLA-F, HLA-G, HLCS, HMGCS1, HMX1,
HNF4A, HOMER3, HOXA4, HOXA5, HOXA7, HOXB13, HOXB6, HPN, HSD17B1, HSD17B3, HSF1, HSPE1, HTR4, IBTK, IFIT5, IFNA17, IFNAR2, IGF1R, IGFBP5, IGHM, IK, IL2, IL33R, ILKAP, ILRUN,
IMPG1, INA, ING1, INPP5B, INPPL1, INTS15, INVS, IPO13, IRAK4, IRX5, ITGA2, ITGA3, ITGB1, ITGB4, ITGB7, ITPKC, JAK3, JCHAIN, KAT6A, KCNH4, KCNJ10, KCNJ8, KCNQ3, KCNQ4, KDELR2,
KIAA0408, KIF13A, KIF20A, KIF5C, KIR3DL1, KLHL5, KLK2, KLK8, KLRK1, KPNA1, KPNB1, KPTN, KRT24, LAMA4, LAT, LBP, LDB1, LDHC, LDOC1, LIPT1, LMAN2L, LMNA, LMTK2, LOX, LPAL2,
LRCH1, LRFN3, LRP6, LRRFIP2, LY75, MACF1, MACROH2A1, MADD, MAGEA12, MAK, MAN2A1, MANBA, MAOA, MAPK11, MAPK8IP3, MAPKAP1, MARCO, MASP1, MB, MCAM, MCFD2, MCM3AP, MDM2, MEAK7, MELK,
MFAP5, MIA2, MLANA, MMP23A, MMRN1, MNAT1, MOGAT2, MR1, MRPL13, MRPL15, MS4A4A, MS4A6A, MSH5, MT1A, MT2A, MTAP, MTMR4, MTMR7, MTRF1L, MTX2, MUC1, MUC3A, MUC4, MYB, MYBL1,
MYBPH, MYCL, MYCLP1, MYLIP, MYO1D, MYOD1, MYT1, NAP1L2, NCBP1, NCOR1, NCR2, NDST3, NDST4, NDUFA5, NEB, NEBL, NET1, NEURL1, NFATC1, NFIX, NGB, NIPA2, NOVA1, NOX4, NPHS2,
NPPB, NPY1R, NR3C1, NR6A1, NRF1, NRP1, NRXN1, NSF, NTRK2, NTRK3, NUP210, NUP88, OAS1, OAT, OCLN, OCRL, OPN3, OR11A1, OSBPL1A, OSBPL3, OVOL1, OXCT1, P2RY6, PACRG, PAFAH2,
PAK5, PALMD, PAWR, PBXIP1, PC, PCBP1, PCDHA5, PCDHA9, PCDHGC3, PDCD6, PDE4A, PDE4C, PDE7B, PDE8B, PDGFC, PDYN, PECAM1, PEX10, PFDN2, PFKFB4, PGA5, PGAP1, PGK1, PHF10, PHF2,
PHKB, PHTF1, PIGH, PIGK, PIGO, PIK3R1, PIK3R2, PIP5K1B, PIP5K1C, PKD1, PLA2G1B, PLCB1, PLCG1, PLD1, PLPBP, PLPP1, PLS1, PLXNA3, PMAIP1, PML, PMS2, PNLIPRP1, POLD1, POMT1, POP4,
POU2F2, PPFIBP1, PPM1F, PPP3CC, PRDX3, PRKCA, PRKG1, PRRX2, PRSS2, PRSS3, PSCA, PSG2, PSMB2, PSMC1, PTCRA, PTGDS, PTGS1, PTHLH, PTN, PTOV1, PTP4A1, PTPN2, PTPN4, PTPRA, PTPRD,
PUM2, PVR, QKI, QTGAL, RAB11FIP2, RAB14, RAB15, RAB22A, RAB27A, RAB32, RAB35, RABAC1, RABEP2, RABGAP1, RACGAP1, RAP1GDS1, RARG, RASSF1, RB1CC1, RBBP6, RBM19, RBM4, RBM7, RBP1, REL,
RFC2, RFXAP, RGS12, RIOX1, RND1, RNF10, RNF103, RNF24, RNF39, RNGTT, RPL5, RPS6KA6, RRAD, RRAS2, RREB1, RRN3, RUBCNL, RXRB, S100B, SAP18, SATB2, SCAND1, SCEL, SCNN1A, SCRN3,
SEC24A, SECTM1, SEL1L, SELENOP, SEMA3B, SEMA4G, SEMA5A, SENP7, SERPINF1, SERTAD2, SH2D1A, SH2D2A, SHH, SKIL, SKP2, SLBP, SLC12A2, SLC12A7, SLC16A3, SLC22A17, SLC25A14, SLC2A2, SLC35D2, SLC35E3, SLC35G2,
SLC35G6, SLC35H1, SLC4A5, SLC7A8, SMAD5, SMARCA4, SMARCB1, SMARCD1, SMPD2, SMUG1, SNAP25, SNAPC4, SNCAIP, SNRPN, SNX3, SOCS1, SOCS7, SORL1, SOX13, SPATA1, SPHK2, SPRR1A, SPRR2C, SPTAN1, SPTB,
SQLE, SSR2, SSTR3, SSX2IP, SSX4, ST14, STAT3, STAT4, STATH, STK38, SUMO1, SUMO3, SYN3, TACR1, TAF6, TARDBP, TASL, TASOR2, TBC1D13, TBC1D5, TBCC, TBPL1, TCF4, TCP10L, TERT,
TFAM, TFAP2A, TFEB, TGFB2, THAP4, THAP9, THOC2, TIAM2, TIMM17A, TLE2, TLL2, TLR3, TLX1, TM9SF4, TMEM254, TMPRSS5, TNFRSF21, TNIK, TNP2, TOP1, TOP2A, TOR1B, TRAPPC12, TREML2, TRIB2,
TRIM14, TRIM5, TRIM9, TRIO, TRIP6, TRPC3, TRPM3, TSBP1, TSC2, TSKS, TTC9, UBE2D2, UBE2I, UBE3A, UCP1, UGT2A1, UNC5B, USF2, USP1, USP14, USP9X, VAMP2, VBP1, VCY1B, VIP,
VIPR2, VRK3, WARS1, WDFY3, WIZ, WNT2B, XPNPEP2, YWHAH-AS1, ZDHHC3, ZFP36L2, ZFPL1, ZFYVE26, ZFYVE9, ZHX2, ZMYND10, ZNF180, ZNF219, ZNF23, ZNF236, ZNF407, ZNF423, ZNF45, ZNF451, ZNF592, ZNF623

Gene list: 19074828-TableS4
Study: PMID:19074828
Link: http://genesigdb.org/genesigdb/signaturedetail.jsp?signatureId=19074828-TableS4
